# cyclin-dependent protein serine/threonine kinase activity (GO:0004693)

Organism: Caenorhabditis elegans
Source: WormEnrichr library Coexpression Predicted GO Molecular Function 2018
Set type: genes predicted for the term from their co-expression with genes already linked to it

Genes (26):
- aph-1 (Gamma-secretase subunit aph-1)
- ari-1.4 (Ariadne domain-containing protein;RBR-type E3 ubiquitin transferase)
- cic-1 (Cyclin-C)
- dut-1 (dUTP diphosphatase)
- fbxl-2 (F-box domain-containing protein)
- ify-1 (Securin-like protein)
- inx-7 (Innexin;Innexin-7)
- lag-1 (Suppressor of hairless protein homolog)
- lin-53 (putative histone-binding protein lin-53)
- mig-5 (Segment polarity protein dishevelled homolog mig-5)
- mys-1 (Histone acetyltransferase Tip60 homolog)
- nfyc-1 (Nuclear transcription factor Y subunit nfyc-1)
- pafo-1 (RNA polymerase II-associated factor 1 homolog)
- pcm-1 (Protein-L-isoaspartate O-methyltransferase)
- R05D3.8 (Putative RNA-binding protein R05D3.8)
- rsa-1 (Serine/threonine-protein phosphatase 2A regulatory subunit rsa-1)
- sna-1 (Small Nuclear RNA (snRNA) Associated protein)
- snpc-1.1 (snRNA-activating protein complex subunit 1)
- spd-2 (Spindle-defective protein 2)
- swd-2.2 (WD_REPEATS_REGION domain-containing protein)
- tut-2 (Cytoplasmic tRNA 2-thiolation protein 2)
- wdr-5.1 (WD repeat-containing protein wdr-5.1)
- zen-4 (Kinesin-like protein)
- zfp-2 (Zinc finger protein zfp-2)
- ZK973.11 (Thioredoxin domain-containing protein)
- ztf-3 (C2H2-type domain-containing protein)
